apical protein localization (GO:0045176)
Danio rerio, FishEnrichr library GO Biological Process GeneRIF

Set type: genes linked to the term through PubMed papers that mention both

Genes (14):
llgl2 rab8a crb2a pals1a dync1h1 crb1 ap1b1 prkci cc2d2a atp1a1a.1 crb3a rab6a clrn1 crb2b
